# Neuroendocrine cells in Lung

Organism: Homo sapiens
Source: Enrichr library Descartes Cell Types and Tissue 2021
Set type: marker genes of a cell type
Resource: https://descartes.brotmanbaty.org/bbi/human-gene-expression-during-development/

Genes (92):
HES6, PKD2L1, RFX6, SFRP4, OR51E1, PHGR1, KSR2, SV2B, LINC00261, TRPC7-AS1, ASCL1, RPRM, KCNJ6, GKN2, GHRLOS, PCSK1, TMEM132D, TPH1, AMIGO2, TMPRSS6, POTEJ, ACSL1, KLK12, QPCT, GRIK1,
DDC, SLC38A11, RIMKLA, CALCA, MBOAT4, SLC16A12, GFRA3, GCK, VGF, SLC6A17, SSTR5-AS1, HEPACAM2, VWA5B2, CHDH, CHRNA1, NPTX1, GPX2, THPO, CACNA1A, INSM1, SPHKAP, MAOB, NOL4, POTEI, NEUROD1,
HTR2C, RASD1, NKX2-2, CA8, KCNT1, SLC18A1, LINC00390, MMP26, GHRL, CHRD, BTBD17, DLL3, CPE, KCNH2, ASCL2, KCNIP3, NPC1L1, LMX1B, TFF1, KCNH6, NPSR1-AS1, KCND3, NR0B2, TMEM198, PGAM2,
GRP, SEC11C, SYT13, PTGFR, RHBDL1, CHGA, TTR, NXPH4, COL22A1, FIBCD1, A1CF, NDUFB2-AS1, RGS4, NREP-AS1, OPRD1, RAB26, ABCC8
